# 15901920-Table6

Organism: Homo sapiens
Source: Harmonizome dataset GeneSigDB Published Gene Signatures
Set type: PubMedID
Association: gene-PubMedID associations by PubMedID of publication reporting gene signature
Measurement: association by data aggregation

Genes (35):
- AMHR2 (anti-Mullerian hormone receptor type 2)
- SLC2A1 (solute carrier family 2 member 1)
- S100A9 (S100 calcium binding protein A9)
- RASSF2 (Ras association domain family member 2)
- KCNJ8 (potassium inwardly rectifying channel subfamily J member 8)
- ID2 (inhibitor of DNA binding 2)
- TRAF3IP2 (TRAF3 interacting protein 2)
- VLDLR (very low density lipoprotein receptor)
- IGF1 (insulin like growth factor 1)
- C1D (C1D nuclear receptor corepressor)
- TWIST2 (twist family bHLH transcription factor 2)
- SLC16A1 (solute carrier family 16 member 1)
- S100A8 (S100 calcium binding protein A8)
- CEBPB (CCAAT enhancer binding protein beta)
- IL4R (interleukin 4 receptor)
- HSD11B2 (hydroxysteroid 11-beta dehydrogenase 2)
- FCGR2A (Fc gamma receptor IIa)
- SULT1A1 (sulfotransferase family 1A member 1)
- PGK1 (phosphoglycerate kinase 1)
- GADD45A (growth arrest and DNA damage inducible alpha)
- MMP7 (matrix metallopeptidase 7)
- VEGFA (vascular endothelial growth factor A)
- LPAR1 (lysophosphatidic acid receptor 1)
- CKB (creatine kinase B)
- NDRG2 (NDRG family member 2)
- GSTA1 (glutathione S-transferase alpha 1)
- GDF10 (growth differentiation factor 10)
- TAC1 (tachykinin precursor 1)
- RBP4 (retinol binding protein 4)
- TFRC (transferrin receptor)
- SLC16A3 (solute carrier family 16 member 3)
- PGR (progesterone receptor)
- PGM5 (phosphoglucomutase 5)
- DARS1 (aspartyl-tRNA synthetase 1)
- CREG1 (cellular repressor of E1A stimulated genes 1)

Study: PMID:15901920
Link: http://genesigdb.org/genesigdb/signaturedetail.jsp?signatureId=15901920-Table6
